Organism: Homo sapiens
Source: miEAA, GO Annotations indirect mature

microRNAs (76):
- hsa-let-7e-5p
- hsa-miR-106b-5p
- hsa-miR-1224-3p
- hsa-miR-1238-3p
- hsa-miR-125a-3p
- hsa-miR-1295b-5p
- hsa-miR-1301-3p
- hsa-miR-130b-3p
- hsa-miR-148b-3p
- hsa-miR-150-5p
- hsa-miR-17-5p
- hsa-miR-1912-3p
- hsa-miR-193b-3p
- hsa-miR-19b-3p
- hsa-miR-20a-5p
- hsa-miR-20b-5p
- hsa-miR-23b-3p
- hsa-miR-24-1-5p
- hsa-miR-296-3p
- hsa-miR-31-5p
- hsa-miR-3138
- hsa-miR-3140-3p
- hsa-miR-3161
- hsa-miR-3187-3p
- hsa-miR-3188
- hsa-miR-3194-5p
- hsa-miR-328-3p
- hsa-miR-329-3p
- hsa-miR-362-3p
- hsa-miR-371a-5p
- hsa-miR-371b-5p
- hsa-miR-372-5p
- hsa-miR-373-5p
- hsa-miR-378a-5p
- hsa-miR-3911
- hsa-miR-3934-5p
- hsa-miR-4251
- hsa-miR-4302
- hsa-miR-4327
- hsa-miR-4435
- hsa-miR-4446-3p
- hsa-miR-4474-5p
- hsa-miR-4656
- hsa-miR-4671-5p
- hsa-miR-4695-3p
- hsa-miR-4701-5p
- hsa-miR-4757-3p
- hsa-miR-4800-5p
- hsa-miR-500a-3p
- hsa-miR-500b-3p
- hsa-miR-5195-5p
- hsa-miR-519d-3p
- hsa-miR-548s
- hsa-miR-580-3p
- hsa-miR-587
- hsa-miR-588
- hsa-miR-599
- hsa-miR-616-5p
- hsa-miR-640
- hsa-miR-648
- hsa-miR-6512-3p
- hsa-miR-670-3p
- hsa-miR-6720-5p
- hsa-miR-6778-3p
- hsa-miR-6787-3p
- hsa-miR-6790-3p
- hsa-miR-6816-3p
- hsa-miR-6821-3p
- hsa-miR-6849-3p
- hsa-miR-6858-3p
- hsa-miR-6890-3p
- hsa-miR-764
- hsa-miR-8064
- hsa-miR-8080
- hsa-miR-8485
- hsa-miR-93-5p

microRNA set: peptidyl-aspartic acid 3-dioxygenase activity (GO:0062101)
